GO term: cell adhesion molecule production
Species: Rattus norvegicus
Database: Gene Ontology annotations
Description: The appearance of a cell adhesion molecule due to biosynthesis or secretion.
Identifier: GO:0060352
Parent terms: is a cellular process
Aspect: biological process
Evidence codes: ISO sequence orthology; ISS sequence or structural similarity

Genes annotated directly (4):
- Ppial4d (peptidylprolyl isomerase A (cyclophilin A)-like 4D): involved in, ISS; ISO
- Gcnt1 (glucosaminyl (N-acetyl) transferase 1): involved in, ISO
- Ppia (peptidylprolyl isomerase A): involved in, ISS; ISO
- Golph3 (golgi phosphoprotein 3): involved in, ISS; ISO
